microRNA set: negative regulation of calcium ion import across plasma membrane (GO:1905949)
Species: Homo sapiens
Database: miEAA, GO Annotations indirect mature

microRNAs (74):
hsa-miR-106b-5p hsa-miR-10b-5p hsa-miR-1178-3p hsa-miR-145-5p hsa-miR-17-5p hsa-miR-181a-2-3p hsa-miR-181a-5p hsa-miR-183-5p hsa-miR-204-5p hsa-miR-20a-5p hsa-miR-20b-5p hsa-miR-211-5p hsa-miR-24-3p hsa-miR-26b-5p hsa-miR-29a-5p hsa-miR-30a-5p hsa-miR-30b-5p hsa-miR-30c-5p hsa-miR-30d-5p hsa-miR-30e-5p hsa-miR-3127-3p hsa-miR-3163 hsa-miR-3185 hsa-miR-3189-5p hsa-miR-335-5p
hsa-miR-33a-3p hsa-miR-340-5p hsa-miR-34a-5p hsa-miR-369-3p hsa-miR-376a-3p hsa-miR-377-5p hsa-miR-3920 hsa-miR-3922-5p hsa-miR-409-3p hsa-miR-4704-5p hsa-miR-4707-5p hsa-miR-4714-3p hsa-miR-4755-5p hsa-miR-4758-3p hsa-miR-5006-3p hsa-miR-5093 hsa-miR-515-5p hsa-miR-5189-3p hsa-miR-519d-3p hsa-miR-519e-5p hsa-miR-532-3p hsa-miR-548ac hsa-miR-548as-3p hsa-miR-548bb-3p hsa-miR-548d-3p
hsa-miR-548h-3p hsa-miR-548z hsa-miR-5587-3p hsa-miR-5692a hsa-miR-5699-5p hsa-miR-578 hsa-miR-6086 hsa-miR-623 hsa-miR-629-3p hsa-miR-6509-3p hsa-miR-651-3p hsa-miR-655-5p hsa-miR-656-3p hsa-miR-6734-3p hsa-miR-6756-3p hsa-miR-6758-3p hsa-miR-6763-3p hsa-miR-6769a-3p hsa-miR-6818-5p hsa-miR-6832-3p hsa-miR-6851-3p hsa-miR-875-3p hsa-miR-9-3p hsa-miR-93-5p
